# collagen type V trimer

Organism: Mus musculus
Source: Gene Ontology annotations
Aspect: cellular component
Evidence codes: IBA biological aspect of ancestor; IDA direct assay; IEA electronic annotation; ISO sequence orthology; NAS non-traceable author statement

A collagen heterotrimer containing type V alpha chains; [alpha1(V)]2alpha2(V) and alpha1(V)alpha2(V)alpha3(V) trimers have been observed; type V collagen triple helices associate to form fibrils.

Genes annotated directly (3):
- Col5a1 (collagen, type V, alpha 1): part of, NAS PMID:29853175; IBA; IEA; ISO
- Col5a2 (collagen, type V, alpha 2): part of, NAS PMID:29853175; IBA; IEA; ISO
- Col5a3 (collagen, type V, alpha 3): part of, IDA PMID:15908193

Identifier: GO:0005588
Parent terms: is a fibrillar collagen trimer
